ribose phosphate diphosphokinase activity
Dictyostelium discoideum, Gene Ontology annotations

Catalysis of the reaction: D-ribose 5-phosphate + ATP = 5-phospho-alpha-D-ribose 1-diphosphate + AMP + 2 H+.

Identifier: GO:0004749
Synonyms: ribose-phosphate pyrophosphokinase activity
Parent terms: is a diphosphotransferase activity
Aspect: molecular function
Evidence codes: IBA biological aspect of ancestor; IEA electronic annotation; ISS sequence or structural similarity

Genes annotated directly (3):
- prsB (phosphoribosyl pyrophosphate synthetase): enables, IEA; ISS; IBA
- prsA (phosphoribosyl pyrophosphate synthetase): enables, IEA; ISS; IBA
- prsC (phosphoribosyl pyrophosphate synthetase): enables, IEA; ISS; IBA
